Organism: Homo sapiens
Source: miEAA, NPInter mature

microRNAs (47):
hsa-miR-101-3p, hsa-miR-1178-3p, hsa-miR-1229-3p, hsa-miR-1283, hsa-miR-129-2-3p, hsa-miR-136-3p, hsa-miR-139-3p, hsa-miR-143-3p, hsa-miR-144-3p, hsa-miR-1468-5p, hsa-miR-148a-3p, hsa-miR-148b-3p, hsa-miR-152-3p, hsa-miR-16-2-3p, hsa-miR-185-3p, hsa-miR-1913, hsa-miR-194-3p, hsa-miR-195-3p, hsa-miR-205-3p, hsa-miR-2054, hsa-miR-296-3p, hsa-miR-302b-3p, hsa-miR-302d-3p, hsa-miR-3065-3p, hsa-miR-30a-3p,
hsa-miR-30d-3p, hsa-miR-30e-3p, hsa-miR-3151-5p, hsa-miR-3199, hsa-miR-324-3p, hsa-miR-342-3p, hsa-miR-377-3p, hsa-miR-4277, hsa-miR-450b-3p, hsa-miR-486-3p, hsa-miR-520d-3p, hsa-miR-524-3p, hsa-miR-548c-3p, hsa-miR-548d-3p, hsa-miR-590-3p, hsa-miR-612, hsa-miR-629-3p, hsa-miR-656-3p, hsa-miR-7-2-3p, hsa-miR-889-3p, hsa-miR-92a-1-5p, hsa-miR-92a-2-5p

microRNA set: KDM6B
